Intestinal Hypoplasia
Homo sapiens, Harmonizome dataset DisGeNET Gene-Phenotype Associations

Developmental hypoplasia of the intestine. (Human Phenotype Ontology, HP_0005245)

Link: https://www.disgenet.org/browser/0/1/0/C4021640
Set type: phenotype
Association: gene-phenotype associations curated from genetic association studies
Measurement: genetic association by data aggregation from genome-wide association and other genetic association studies

Genes (7):
CLMP, RAPSN, MYOD1, DOK7, NUP88, FLNA, MUSK
